Phenotype: chemical compound accumulation: decreased (ethyl acetate)
Species: Saccharomyces cerevisiae S288C
Database: Saccharomyces Genome Database phenotype annotations
Parent terms: is a chemical compound accumulation: decreased

Genes whose perturbation gives this phenotype (2):
- CAT2 (carnitine O-acetyltransferase CAT2): overexpression, classical genetics PMID:17156120
- EAT1 (putative hydrolase): null, classical genetics, ethyl acetate production reduced by at least 50% compared to wild type PMID:28356220
